# PMC3201973__F9

Organism: Homo sapiens
Source: Harmonizome dataset PFOCR Pathway Figure Associations 2023
Set type: pathway

Toll-like Receptor 3 Regulates Neural Stem Cell Proliferation by Modulating the Sonic Hedgehog Pathway (Pathway Figure Optical Character Recognition, )

Genes (7):
- GLI2 (GLI family zinc finger 2)
- TLR3 (toll like receptor 3)
- FAS (Fas cell surface death receptor)
- SHH (sonic hedgehog signaling molecule)
- GLI1 (GLI family zinc finger 1)
- SMO (smoothened, frizzled class receptor)
- PTCH1 (patched 1)

Study: PMC3201973
Link: https://pfocr.wikipathways.org/figures/PMC3201973__F9.html
